Organism: Homo sapiens
Source: LncTarD

Positively regulated targets (1):
- FOSL2 (FOS like 2, AP-1 transcription factor subunit): Hepatocellular carcinoma, ceRNA(miR-597), cell proliferation(+);cell invasion(+); PMID 34458365

Regulator (lncRNA or gene): GSTM3TV2 (glutathione S-transferase mu 3)
